Set: mirtarbase targets
Species: Homo sapiens
Database: Enrichr library Enrichr Users Contributed Lists 2020
Set type: gene lists contributed by users
Resource: https://maayanlab.cloud/Enrichr

Genes (811):
ABCA1, ABCB7, ABCB9, ABCD1, ABHD2, ACBD5, ACSL3, ACSS3, ACTN4, ACTR2, ACTR3B, ACVR1, ADAM17, ADAM28, ADAM9, ADD3, ADM, ADM2, AGO1, AGPAT5, AGTPBP1, AHR, AHRR, AHSA1, AKIRIN1,
AKT3, ALDH6A1, ALG1, ALG10, ALG10B, ALG1L2, AMACR, ANK3, ANKRD52, ANLN, ANO3, AP1S3, APAF1, AQR, ARCN1, ARF1, ARHGEF1, ARHGEF19, ARHGEF39, ARL4C, ARL6IP1, ARPP19, ASCC1, ASCC2, ASH1L,
ASNS, ASXL3, ATAD5, ATAT1, ATF6, ATM, ATP1A1, ATP2B1, ATP6V1B2, ATP7B, ATXN7L3B, AURKAIP1, B3GALT5, B4GALT5, BAG4, BAZ2A, BBX, BCAP29, BCL2, BCL7B, BID, BLOC1S2, BMP2K, BMPR1A, BRCA1,
BRWD1, BSDC1, BTBD3, BTBD9, BTLA, BZW1, CA2, CA8, CACUL1, CAMKV, CANX, CAPZA2, CASK, CBX2, CBX4, CCDC43, CCDC83, CCL8, CCND1, CCND2, CCND3, CCNE1, CCNE2, CCNF, CCNG2,
CCNT1, CCT5, CD2AP, CD302, CD40, CD55, CDC14A, CDC25A, CDC37L1, CDC42SE2, CDC50A, CDC6, CDCA4, CDH1, CDK12, CDK17, CDK6, CDK8, CDK9, CDKN1A, CDV3, CELF1, CENPM, CEP57L1, CEPT1,
CERK, CES2, CFLAR, CHAC1, CHAF1A, CHD1, CHEK1, CHEK2, CHORDC1, CKS2, CLIC4, CLTC, CMTM4, CNBP, CNKSR3, CNN2, CNNM2, CNOT1, CNOT6, COASY, COPB1, COX5A, CPEB2, CPEB3, CPEB4,
CPSF2, CREBL2, CREBRF, CREBZF, CRK, CRLS1, CSDE1, CSNK1A1, CSTF2, CTBP1, CTC1, CTDSPL, CTNS, CTR9, CTSA, CTSD, CUL3, CUZD1, CXCL12, CYP26B1, DCAF10, DCAF17, DCAF7, DCLRE1A, DCP1A,
DCP2, DCTN4, DCTN5, DDB1, DDHD2, DDIT4, DDX3X, DDX5, DECR1, DEPDC1, DHFR, DHFR2, DHX15, DIP2A, DLGAP3, DLST, DMTF1, DNAH17, DNAJC10, DNAJC21, DNMBP, DNMT1, DNMT3B, DOCK4, DST,
DSTN, DYNC2LI1, DYNLL2, DYRK1A, E2F7, EDEM3, EEF1B2, EFCAB14, EFNB2, EGLN3, EHD1, EIF4G2, EIF4H, EIF5, ELAVL2, ELOVL6, EN2, EP400, EPB41L3, EPG5, EPOR, ESR1, ETF1, ETNK1, EXT1,
EZH2, FAABTP, FAM177A1, FAM20B, FAM222B, FAM229B, FAM91A1, FANCA, FANCG, FARSA, FAS, FASN, FASTKD1, FASTKD5, FAU, FAXC, FBN2, FBXO11, FBXW7, FER, FGF2, FGF8, FGF9, FGFR1, FKBP4,
FKTN, FLNA, FNIP1, FOXK1, FOXO3, FOXR2, FPR1, FRAT2, FUT4, GALNT3, GDAP1, GGA2, GGA3, GIT2, GLG1, GLP2R, GLTP, GMPS, GNAT1, GNB2, GPR27, GREM2, GRTP1, GSG1, GSK3B,
GTF2A1, HAPLN1, HAUS8, HCFC1, HCFC2, HDGF, HECTD3, HES1, HEXIM1, HGF, HIVEP1, HMGA1, HMGA2, HMGB2, HMGCS1, HMGN2, HNRNPA0, HNRNPA1, HNRNPA1L2, HNRNPA1L3, HNRNPK, HNRNPU, HNRNPUL1, HOXB4, HOXC8,
HPSE, HS2ST1, HSPA13, HSPA8, HSPD1, IFNB1, IGF1R, IKBKB, IL6, IL6R, IMPDH2, IRF1, IRF4, ITPKC, IVD, JARID2, JMJD1C, KANK1, KCTD5, KDELR1, KDM3B, KDM5C, KIAA0408, KIAA1210, KIAA1671,
KIF20A, KIF22, KIF23, KIF5B, KLF10, KLF12, KLF3, KLHDC10, KLHL15, KLHL42, KPNA2, KPNA3, KPNA6, L2HGDH, LAMP1, LANCL1, LARP1, LDHA, LDHB, LEMD2, LIF, LIN28B, LIX1L, LMAN2, LMNB1,
LOXL2, LPAR1, LRP6, LRRC27, LRRTM4, LRWD1, LSM14A, LUC7L2, LURAP1L, LYST, MAD2L1, MAN2A1, MAP1B, MAP3K2, MAP3K7, MAP4K2, MAPK6, MAT2A, MC2R, MCFD2, MCL1, MCM3AP, MCM7, MCM8, MCU,
MDM2, METAP2, MFHAS1, MGAT5, MICA, MICB, MMGT1, MOB4, MRGBP, MRPL10, MRPL51, MRPS23, MRPS34, MSH6, MSL3, MT-CO1, MT-CO3, MT1X, MT2A, MTA3, MTAP, MTCL3, MTDH, MTMR12, MTMR3,
MTPN, MTRF1, MTRF1L, MYH1, MYH10, MYH2, MYH4, MYO10, MYO5A, MYOZ3, N4BP1, NAA11, NABP1, NACC1, NAPG, NDUFV3, NEK6, NKX2-5, NLGN4X, NLGN4Y, NLK, NNT, NOL11, NOS2, NR6A1,
NSA2, NT5DC3, NUAK1, NUCKS1, NUDT19, NUFIP2, NUP153, NUP205, NUP50, NUS1, NWD1, OCIAD2, OCRL, ODF2L, OGT, OLA1, ORC4, ORC6, OSCAR, OTUD1, OTUD4, PAFAH1B3, PAPOLG, PCYT1A, PDCD10,
PDCD6IP, PDE12, PDE4B, PDE4C, PDE4DIP, PDIA6, PEX26, PHAX, PHKA1, PI4K2B, PIGM, PIGT, PIK3C2A, PIK3R1, PIK3R4, PIKFYVE, PIM1, PISD, PKM, PLAC8, PLAG1, PLEKHA1, PMAIP1, PNMA2, PNPLA3,
PNPLA6, PNRC1, PNRC2, POLR2E, POLR3G, POM121, POM121B, POM121C, POU4F2, PPARGC1A, PPIA, PPIC, PPM1A, PPP1CC, PPP1R11, PPP1R15B, PPP2R5C, PPP2R5D, PPP2R5E, PRDM4, PRKAA1, PRKAR2A, PRKCD, PRKX, PRKY,
PRSS21, PSAP, PSAT1, PSMA3, PSMC3, PTEN, PTGFRN, PTPDC1, PTPN11, PTPN14, PTPRD, PTTG1, PTTG2, PTTG3P, QSER1, RAB18, RAB3IP, RALGAPB, RAPH1, RASA1, RASGRP3, RB1, RBM39, RBM48, RCBTB1,
RCOR1, RECK, REEP4, REL, RGS17, RHCG, RHOBTB1, RHOQ, RIF1, RLF, RND2, RNF11, RNF111, RNF149, RNF216, RNF38, RNF41, RNF6, RNMT, RPL13, RPL13A, RPL15, RPL18A, RPL23, RPL37,
RPL7L1, RPP14, RPRD2, RPS24, RPS26, RPS26P11, RPS27A, RPS4X, RPS5, RPS6KA3, RRM2, RS1, RTF1, RTN4, S100A7, S100A7A, S100A7P3, SACS, SALL1, SASS6, SBF1, SBNO1, SCAMP2, SCAMP4, SCRN1,
SDCBP, SDE2, SDHD, SEC24A, SEC31A, SEMA6D, SERBP1, SERINC3, SERP1, SESN2, SESTD1, SET, SETD1B, SETD2, SETSIP, SF3B3, SFMBT1, SFPQ, SFXN1, SHC2, SIAH2, SKI, SLC25A12, SLC25A30, SLC25A36,
SLC25A5, SLC26A2, SLC27A4, SLC2A14, SLC2A3, SLC31A1, SLC33A1, SLC35A4, SLC35B3, SLC35B4, SLC35G3, SLC35G4, SLC35G5, SLC35G6, SLC38A2, SLC5A3, SLC6A15, SLC6A6, SLC7A1, SLFN11, SLFN13, SMAD1, SMAD2, SMAD4, SMAD7,
SMIM9, SNRPB2, SNTB2, SNTG1, SOCS5, SOD2, SPNS1, SPRED1, SPRY2, SPTBN1, SPTY2D1, SREK1, SSBP2, SSH2, SSR1, SSR3, SSRP1, SSX2IP, STAMBPL1, STARD7, STRADB, STT3B, SWAP70, SZRD1, TAF13,
TAOK1, TBC1D13, TBC1D16, TBL2, TCF25, TCP1, TDG, TET2, TET3, TFAM, TFAP2A, THUMPD3, TIPE1, TKT, TLK1, TLR6, TMCC1, TMCC3, TMED7, TMED7-TICAM2, TMEM100, TMEM170A, TMEM245, TMEM254, TMTC3,
TNFAIP3, TNFAIP8, TNFRSF11A, TNPO1, TNRC6A, TNRC6B, TOB1, TOMM20, TOP1, TOPBP1, TOR1AIP1, TP53INP1, TPGS2, TPM3, TRAK1, TRAP1, TRIM35, TRIM59, TRRAP, TSC22D2, TSHZ1, TSNAX, TTK, TTLL12, TTN,
TUB, TUBG1, TUBGCP5, TUT1, TXLNG, TXNDC11, TXNDC5, TXNL1, TXNL4A, TYW1, TYW1B, UBA2, UBALD1, UBE2A, UBE2H, UBFD1, UBN2, UBR3, UBR4, UBTF, UGGT1, UGT2B10, UGT2B11, UGT2B15, UGT2B17,
UGT2B28, UGT2B4, UGT2B7, UHMK1, UQCR11, UQCRFS1, UQCRFS1P1, USB1, USP3, USP34, USP48, USP5, USP53, USP7, VANGL2, VAV3, VCAM1, VEGFA, WEE1, WIPI2, WNK1, WNK3, WNT5A, WWP2, XKR7,
YRDC, YTHDC1, YWHAE, ZBTB10, ZBTB18, ZBTB24, ZBTB44, ZBTB45, ZCCHC2, ZDHHC18, ZFHX4, ZIK1, ZKSCAN1, ZMAT3, ZNF107, ZNF117, ZNF160, ZNF207, ZNF208, ZNF267, ZNF268, ZNF275, ZNF281, ZNF282, ZNF319,
ZNF347, ZNF367, ZNF410, ZNF426, ZNF449, ZNF451, ZNF484, ZNF486, ZNF490, ZNF506, ZNF566, ZNF595, ZNF608, ZNF622, ZNF664, ZNF665, ZNF679, ZNF691, ZNF703, ZNF704, ZNF708, ZNF716, ZNF718, ZNF722, ZNF726,
ZNF728, ZNF729, ZNF732, ZNF735, ZNF880, ZNF90, ZNF91, ZNF99, ZNRF2, ZNRF3, ZSWIM6
